# PD007335

Organism: Homo sapiens
Source: Probes & Drugs

Targets (9):
- NPSR1 (neuropeptide S receptor 1): biochemical pActivity 4.5
- FTL (ferritin light chain): biochemical pActivity 4.35
- MTOR (mechanistic target of rapamycin kinase): cellular pActivity 4.63
- GMNN (geminin DNA replication inhibitor): biochemical pActivity 4.45
- PMP22 (peripheral myelin protein 22): biochemical pActivity 4.22
- KMT2A (lysine methyltransferase 2A): biochemical pActivity 4.6
- MEN1 (menin 1): biochemical pActivity 4.6
- BLM (BLM RecQ like helicase): biochemical pActivity 4.65
- LMNA (lamin A/C): biochemical pActivity 8.35
